# mmu-miR-7073-3p

Organism: Mus musculus
Source: DIANA-TarBase v9

Targets supported by HITS-CLIP (3):
- Fasn (fatty acid synthase)
- Pcyt1b (phosphate cytidylyltransferase 1, choline, beta isoform)
- Zdhhc21 (zinc finger, DHHC domain containing 21)
